# TG(24:0/24:1(15Z)/18:3(9Z,12Z,15Z))

Organism: Homo sapiens
Source: Harmonizome dataset HMDB Metabolites of Enzymes
Set type: metabolite
Association: protein-metabolite associations by manual literature curation
Measurement: association by literature curation

Genes (34):
- PNPLA3 (patatin like domain 3, 1-acylglycerol-3-phosphate O-acyltransferase)
- LPL (lipoprotein lipase)
- DGAT2 (diacylglycerol O-acyltransferase 2)
- APOA1 (apolipoprotein A1)
- CETP (cholesteryl ester transfer protein)
- CPT2 (carnitine palmitoyltransferase 2)
- P4HB (prolyl 4-hydroxylase subunit beta)
- APOE (apolipoprotein E)
- PNLIPRP1 (pancreatic lipase related protein 1)
- SLC27A1 (solute carrier family 27 member 1)
- CES1 (carboxylesterase 1)
- MTTP (microsomal triglyceride transfer protein)
- MGLL (monoglyceride lipase)
- MOGAT2 (monoacylglycerol O-acyltransferase 2)
- LIPC (lipase C, hepatic type)
- PNLIPRP2 (pancreatic lipase related protein 2 (gene/pseudogene))
- LIPE (lipase E, hormone sensitive type)
- CD36 (CD36 molecule (CD36 blood group))
- CEL (carboxyl ester lipase)
- PNLIP (pancreatic lipase)
- APOA5 (apolipoprotein A5)
- PNPLA4 (patatin like domain 4, phospholipase and triacylglycerol lipase)
- LIPF (lipase F, gastric type)
- MOGAT1 (monoacylglycerol O-acyltransferase 1)
- CPT1A (carnitine palmitoyltransferase 1A)
- APOB (apolipoprotein B)
- CPT1B (carnitine palmitoyltransferase 1B)
- LIPA (lipase A, lysosomal acid type)
- APOA4 (apolipoprotein A4)
- APOC3 (apolipoprotein C3)
- MOGAT3 (monoacylglycerol O-acyltransferase 3)
- LIPG (lipase G, endothelial type)
- DGAT1 (diacylglycerol O-acyltransferase 1)
- PLB1 (phospholipase B1)

Link: http://www.hmdb.ca/metabolites/HMDB47358
